Organism: Homo sapiens
Source: Orphanet rare diseases and associated genes

Associated genes (1):
- CHUK (component of inhibitor of nuclear factor kappa B kinase complex): disease-causing germline mutation(s), PMID:34533979 PMID:39812688

Disease: Combined immunodeficiency-hypogammaglobulinemia-skeletal anomalies syndrome due to IKBKA deficiency
Identifier: ORPHA:697403
Parent terms: is a Combined immunodeficiency with low immunoglobulins and normal B cells
